# hydronephrosis

Organism: Mus musculus
Source: Mouse Genome Informatics, Mammalian Phenotype annotations of single-gene genotypes

dilation of the pelvis and calices of one or both kidneys

Genes whose perturbation gives this phenotype (133):
- 4933425B07Rik (RIKEN cDNA 4933425B07 gene): 4933425B07Rik<Tn(pb-Act-RFP)1.1Zhu>/4933425B07Rik<Tn(pb-Act-RFP)1.1Zhu> PMID:33681192
- Ace (angiotensin I converting enzyme): Ace<tm1Keb>/Ace<tm1Keb> PMID:8642790
- Adamts1 (ADAM metallopeptidase with thrombospondin type 1 motif 1): Adamts1<tm1Dgen>/Adamts1<tm1Dgen>
- Aga (aspartylglucosaminidase): Aga<tm1Vk>/Aga<tm1Vk> PMID:9777961
- Agt (angiotensinogen): Agt<tm1Afu>/Agt<tm1Afu> PMID:8941219; Agt<tm1Ii>/Agt<tm1Ii> PMID:8675666; Agt<tm1Afu>/Agt<tm1Afu> PMID:9507198
- Agtr2 (angiotensin II receptor, type 2): Agtr2<tm1Tin>/Y PMID:10024874; Agtr2<tm1Tin>/Agtr2<tm1Tin> PMID:10024874
- Aprt (adenine phosphoribosyl transferase): Aprt<tm1Dwm>/Aprt<tm1Dwm> PMID:8864750
- Aqp2 (aquaporin 2): Aqp2<F204V>/Aqp2<F204V> PMID:16121255; Aqp2<tm1.1Nlsn>/Aqp2<tm1.1Nlsn> PMID:16581908; Aqp2<cph>/Aqp2<cph> PMID:16641094; 1 more
- Atp6v0a4 (ATPase, H+ transporting, lysosomal V0 subunit A4): Atp6v0a4<tm1.1Fekf>/Atp6v0a4<tm1.1Fekf> PMID:22872862; Atp6v0a4<tm1.1Fekf>/Atp6v0a4<+> PMID:22872862
- Avpr2 (arginine vasopressin receptor 2): Avpr2<tm1Jwe>/Y PMID:11104789
- b2b1200.2Clo: b2b1200.2Clo/b2b1200.2Clo
- b2b1200Clo: b2b1200Clo/b2b1200Clo
- b2b1291.2Clo: b2b1291.2Clo/b2b1291.2Clo
- b2b1291Clo: b2b1291Clo/b2b1291Clo
- b2b1298Clo: b2b1298Clo/b2b1298Clo
- b2b134Clo: b2b134Clo/b2b134Clo
- b2b1430Clo: b2b1430Clo/b2b1430Clo
- b2b1511.1Clo: b2b1511.1Clo/b2b1511.1Clo
- b2b1511Clo: b2b1511Clo/b2b1511Clo
- b2b1941Clo: b2b1941Clo/b2b1941Clo
- b2b2187Clo: b2b2187Clo/b2b2187Clo
- b2b2289Clo: b2b2289Clo/b2b2289Clo
- b2b2350Clo: b2b2350Clo/b2b2350Clo
- b2b243.2Clo: b2b243.2Clo/b2b243.2Clo
- b2b243Clo: b2b243Clo/b2b243Clo
- b2b386.2Clo: b2b386.2Clo/b2b386.2Clo
- Bmp4 (bone morphogenetic protein 4): Bmp4<tm1Blh>/Bmp4<+> PMID:9268572; Bmp4<tm2Blh>/Bmp4<+> PMID:10749566
- Bmp5 (bone morphogenetic protein 5): Bmp5<se>/Bmp5<se> PMID:24539717; Bmp5<se>/Bmp5<se> PMID:5692092; Bmp5<se-Ca>/Bmp5<se-Ca> PMID:5692092
- Bmpr2 (bone morphogenetic protein receptor type 2): Bmpr2<b2b2556Clo>/Bmpr2<b2b2556Clo>
- Bsnd (barttin CLCNK type accessory beta subunit): Bsnd<tm1Suc>/Bsnd<tm1Suc> PMID:21593186
- Ccdc39 (coiled-coil domain containing 39): Ccdc39<b2b1304Clo>/Ccdc39<b2b1304Clo>
- Chrm3 (cholinergic receptor, muscarinic 3, cardiac): Chrm3<tm1Mmt>/Chrm3<tm1Mmt> PMID:10944224
- Chrna3 (cholinergic receptor, nicotinic, alpha polypeptide 3): Chrna3<tm1.1Hwrt>/Chrna3<tm1.1Hwrt> PMID:20128845
- Clcnkb (chloride channel, voltage-sensitive Kb): Clcnkb<tm1.1Doel>/Clcnkb<tm1.1Doel> PMID:27335120
- Cldn4 (claudin 4): Cldn4<tm1.1Yham>/Cldn4<tm1.1Yham> PMID:23284964
- Clec4n (C-type lectin domain family 4, member n): Clec4n<tm1Yiw>/Clec4n<tm1Yiw> PMID:20493731
- Clmp (CXADR-like membrane protein): Clmp<tm1Lex>/Clmp<tm1Lex>; Clmp<tm1Fgr>/Clmp<tm1Fgr> PMID:29361518; Clmp<tm1.1Fgr>/Clmp<tm1.1Fgr> PMID:29361518
- Cntrl (centriolin): Cntrl<b2b1468.1Clo>/Cntrl<b2b1468.1Clo>; b2b1468Clo/b2b1468Clo
- Crim1 (cysteine rich transmembrane BMP regulator 1): Crim1<Gt(KST264)Byg>/Crim1<Gt(KST264)Byg> PMID:22488641
- Cxcr4 (C-X-C motif chemokine receptor 4): Cxcr4<b2b220Clo>/Cxcr4<b2b220Clo>
- Cyp2c23 (cytochrome P450, family 2, subfamily c, polypeptide 23): b2b386Clo/b2b386Clo
- Dact1 (dishevelled-binding antagonist of beta-catenin 1): Dact1<tm1.1Bnrc>/Dact1<tm1.1Bnrc> PMID:19701191; Dact1<tm1Yegc>/Dact1<tm1Yegc> PMID:20145239
- Dcn (decorin): Dcn<tm1Ioz>/Dcn<tm1Ioz> PMID:11891213
- Dh (dominant hemimelia): Dh/Dh PMID:14444358; Dh/Dh<+> PMID:14444358
- Dis3l2 (DIS3 like 3'-5' exoribonuclease 2): Dis3l2<em1Jtm>/Dis3l2<em1Jtm> PMID:29950491; Dis3l2<em3Jtm>/Dis3l2<em3Jtm> PMID:29950491
- Dlg1 (discs large MAGUK scaffold protein 1): Dlg1<tm1Jhm>/Dlg1<tm1Jhm> PMID:17172448; Dlg1<tm1Taki>/Dlg1<tm1Taki> PMID:17435047
- Dnah11 (dynein, axonemal, heavy chain 11): Dnah11<b2b598Clo>/Dnah11<b2b598Clo>; Dnah11<b2b1289Clo>/Dnah11<b2b1289Clo>; Dnah11<b2b1727Clo>/Dnah11<b2b1727Clo>; 1 more
- Dnah5 (dynein, axonemal, heavy chain 5): Dnah5<b2b016Clo>/Dnah5<b2b016Clo>
- Dnm2 (dynamin 2): Dnm2<b2b2159Clo>/Dnm2<b2b2159Clo>
- Dock1 (dedicator of cytokinesis 1): Dock1<b2b3190Clo>/Dock1<b2b3190Clo>
- Dvl3 (dishevelled segment polarity protein 3): Dvl3<b2b2866Clo>/Dvl3<b2b2866Clo>
- Dym (dymeclin): Dym<Gt(GTR1.3)1Rul>/Dym<Gt(GTR1.3)1Rul> PMID:18852472
- Elp1 (elongator complex protein 1): Elp1<tm1.2Id>/Elp1<tm1.2Id> PMID:22922231; Elp1<tm1.1Id>/Elp1<tm1.2Id> PMID:22922231
- Ephb4 (Eph receptor B4): Ephb4<b2b2412Clo>/Ephb4<b2b2412Clo>
- Faim2 (Fas apoptotic inhibitory molecule 2): Faim2<tm1Dgen>/Faim2<tm1Dgen>; Faim2<tm1Dgen>/Faim2<+>
- Foxc1 (forkhead box C1): Foxc1<ch>/Foxc1<ch> PMID:5500588; Foxc1<ch>/Foxc1<+> PMID:5500588
- Foxd2 (forkhead box D2): Foxd2<tm1Blh>/Foxd2<tm1Blh> PMID:10648626
- Fryl (FRY like transcription coactivator): Fryl<Gt(Ayu21-T312)Imeg>/Fryl<Gt(Ayu21-T312)Imeg> PMID:29409347
- Fstl1 (follistatin-like 1): Fstl1<tm1.1Nju>/Fstl1<tm1.1Nju> PMID:22485132
- Gata2 (GATA binding protein 2): Gata2<tm2(Gata2)Jeng>/Gata2<tm2(Gata2)Jeng> PMID:18233958
- Gen1 (GEN1, Holliday junction 5' flap endonuclease): Gen1<Tn(pb-Act-RFP)1.1Zhu>/Gen1<Tn(pb-Act-RFP)1.1Zhu> PMID:29483821
- Gldc (glycine decarboxylase): Gldc<b2b2679Clo>/Gldc<b2b2679Clo>
- Gne (glucosamine (UDP-N-acetyl)-2-epimerase/N-acetylmannosamine kinase): Gne<tm1Dar>/Gne<tm1Dar> PMID:17549255
- Gpc3 (glypican 3): Gpc3<tm1Arge>/Y PMID:11846487
- Hivep3 (human immunodeficiency virus type I enhancer binding protein 3): Hivep3<tm1Lcw>/Hivep3<tm1Lcw> PMID:12378523
- Hoxa13 (homeobox A13): Hoxa13<Hd>/Hoxa13<Hd> PMID:5519671
- Hspa4l (heat shock protein 4 like): Hspa4l<tm1Imad>/Hspa4l<tm1Imad> PMID:16923965
- Htr3a (5-hydroxytryptamine (serotonin) receptor 3A): Htr3a<tm1Ckn>/Htr3a<tm1Ckn> PMID:15201326
- hydro: hydro/? PMID:24227694
- Id2 (inhibitor of DNA binding 2): Id2<tm1Yyk>/Id2<tm1Yyk> PMID:15569159
- Impa2 (inositol monophosphatase 2): Impa2<tm1.2Tohn>/Impa2<tm1.2Tohn> PMID:23205734
- Ins2 (insulin II): Ins2<Akita>/Ins2<+> PMID:9133560
- kavh: kavh/kavh PMID:25834070
- Kcnj1 (potassium inwardly-rectifying channel, subfamily J, member 1): Kcnj1<tm1Ges>/Kcnj1<tm1Ges> PMID:12122007
- Kctd13 (potassium channel tetramerisation domain containing 13): Kctd13<em1Djla>/Kctd13<em1Djla> PMID:36196997; Kctd13<em1Djla>/Kctd13<+> PMID:36196997
- Lamc1 (laminin, gamma 1): Lamc1<tm1Umr>/Lamc1<tm1Umr> PMID:12015298
- Lgmn (legumain): Lgmn<tm1Cptr>/Lgmn<tm1Cptr> PMID:21292981
- Lifr (LIF receptor alpha): Lifr<tm1Imx>/Lifr<tm1Imx> PMID:28334964
- Lrp2 (low density lipoprotein receptor-related protein 2): Lrp2<b2b2671Clo>/Lrp2<b2b2671Clo>
- Lrrc8a (leucine rich repeat containing 8A VRAC subunit A): Lrrc8a<tm1.1Geha>/Lrrc8a<tm1.1Geha> PMID:24752297
- Lx (luxate): Lx/Lx PMID:24539709
- Lzts2 (leucine zipper, putative tumor suppressor 2): Lzts2<tm1.1Zsu>/Lzts2<tm1.1Zsu> PMID:21949185
- m10Anu: m10Anu/m10Anu PMID:23469164
- m2Anu: m2Anu/m2Anu PMID:23469164
- m3Anu: m3Anu/m3Anu PMID:23469164
- Mapk7 (mitogen-activated protein kinase 7): Mapk7<b2b2346Clo>/Mapk7<b2b2346Clo>
- Met (met proto-oncogene, receptor tyrosine kinase): Met<tm1Gvw>/Met<+> PMID:15557554; Met<tm2Gvw>/Met<+> PMID:15557554; Met<tm4Gvw>/Met<+> PMID:15557554
- Mocos (molybdenum cofactor sulfurase): Mocos<em2(IMPC)Ics>/Mocos<em2(IMPC)Ics> PMID:35372998
- mpc87H: mpc87H/mpc87H PMID:27534441
- Myh11 (myosin, heavy polypeptide 11, smooth muscle): Myh11<tm2Peri>/Myh11<tm2Peri> PMID:19011095
- Ndst1 (N-deacetylase/N-sulfotransferase (heparan glucosaminyl) 1): Ndst1<b2b2230Clo>/Ndst1<b2b2230Clo>
- Nedd4l (neural precursor cell expressed, developmentally down-regulated gene 4-like): Nedd4l<andi>/Nedd4l<andi>
- Neu1 (neuraminidase 1): Neu1<tm1Adz>/Neu1<tm1Adz> PMID:12023988
- Nfia (nuclear factor I/A): Nfia<tm1Rmg>/Nfia<tm1Rmg> PMID:17530927; Nfia<tm1Rmg>/Nfia<+> PMID:17530927
- Pax2 (paired box 2): Pax2<M1Bpb>/Pax2<+> PMID:20221250
- Pdgfra (platelet derived growth factor receptor, alpha polypeptide): Pdgfra<tm13.1Sor>/Pdgfra<+> PMID:19217431
- Pex1 (peroxisomal biogenesis factor 1): Pex1<tm1.1Hrw>/Pex1<tm1.1Hrw> PMID:31207289
- Pigv (phosphatidylinositol glycan anchor biosynthesis, class V): Pigv<b2b2859Clo>/Pigv<b2b2859Clo>
- Pja2 (praja ring finger ubiquitin ligase 2): Pja2<tm1.2Afel>/Pja2<tm1.2Afel> PMID:38379085
- Porcn (porcupine O-acyltransferase): Porcn<Gt(CSD256)Byg>/Y PMID:22412863; Porcn<tm1Vdv>/Porcn<+> PMID:22412863; Porcn<tm1Vdv>/Y PMID:22412863
- Psap (prosaposin): Psap<tm1Juma>/Psap<tm1Juma> PMID:15345707
- Ren1 (renin 1 structural): Ren1<tm1Tkh>/Ren1<tm1Tkh> PMID:15563565; Ren1<tm1Afu>/Ren1<tm1Afu> PMID:10617578
- Ret (ret proto-oncogene): Ret<tm2(RET)Jmi>/Ret<tm2(RET)Jmi> PMID:16452504; Ret<tm4(RET)Jmi>/Ret<tm4(RET)Jmi> PMID:16452504; Ret<tm11(RET)Jmi>/Ret<tm11(RET)Jmi> PMID:16452504
- Robo1 (roundabout guidance receptor 1): Robo1<b2b872Clo>/Robo1<b2b872Clo>
- Scarb2 (scavenger receptor class B, member 2): Scarb2<tm1Psa>/Scarb2<tm1Psa> PMID:12620969
- Sestd1 (SEC14 and spectrin domains 1): Sestd1<tm1.1Bnrc>/Sestd1<tm1.1Bnrc> PMID:23696638
- Sgsh (N-sulfoglucosamine sulfohydrolase (sulfamidase)): Sgsh<mps3a>/Sgsh<mps3a> PMID:10561464
- Slc12a1 (solute carrier family 12, member 1): Slc12a1<tm1Tkh>/Slc12a1<tm1Tkh> PMID:10779555; Slc12a1<urehr3>/Slc12a1<urehr3> PMID:17264314; Slc12a1<urehr3>/Slc12a1<urehr3> PMID:20219826
- Slc2a9 (solute carrier family 2 (facilitated glucose transporter), member 9): Slc2a9<tm1.2Thor>/Slc2a9<tm1.2Thor> PMID:19706426
- Slc3a1 (solute carrier family 3, member 1): Slc3a1<pbl>/Slc3a1<pbl> PMID:12923163; Slc3a1<m1Crl>/Slc3a1<m1Crl> PMID:25048459
- Slc41a3 (solute carrier family 41, member 3): Slc41a3<tm1a(KOMP)Wtsi>/Slc41a3<tm1a(KOMP)Wtsi> PMID:27349617
- Slc7a9 (solute carrier family 7 (cationic amino acid transporter, y+ system), member 9): Slc7a9<tm1Nune>/Slc7a9<tm1Nune> PMID:12915471
- Slit2 (slit guidance ligand 2): Slit2<b2b1200.1Clo>/Slit2<b2b1200.1Clo>
- Sls: Sls/Sls<+>
- Sptb (spectrin beta, erythrocytic): Sptb<ja>/Sptb<ja> PMID:9373273
- Tgfb2 (transforming growth factor, beta 2): Tgfb2<tm1Doe>/Tgfb2<tm1Doe> PMID:9217007
- Timp3 (tissue inhibitor of metalloproteinase 3): Timp3<tm1Osya>/Timp3<tm1Osya> PMID:16778336
- Tmem132a (transmembrane protein 132A): Tmem132a<tm1a(KOMP)Wtsi>/Tmem132a<tm1a(KOMP)Wtsi> PMID:39385148
- Tshz3 (teashirt zinc finger family member 3): Tshz3<tm1Lafa>/Tshz3<tm1Lafa> PMID:18776146
- Umod (uromodulin): Umod<tm1Xrw>/Umod<tm1Xrw> PMID:20591941; Umod<tm1Xrw>/Umod<+> PMID:20591941; Umod<Urehd1>/Umod<+> PMID:23748428
- Uox (urate oxidase): Uox<tm1Bay>/Uox<tm1Bay> PMID:11316859; Uox<in>/Uox<in> PMID:11474184
- Upk2 (uroplakin 2): Upk2<tm1Tsun>/Upk2<tm1Tsun> PMID:15611339
- Upk3a (uroplakin 3A): Upk3a<tm1Tsun>/Upk3a<tm1Tsun> PMID:11085999
- ur (urogenital): ur/ur
- Vamp5 (vesicle-associated membrane protein 5): Vamp5<tm1(KOMP)Vlcg>/Vamp5<tm1(KOMP)Vlcg> PMID:29330887
- Vamp8 (vesicle-associated membrane protein 8): Vamp8<tm1.1Hong>/Vamp8<tm1.1Hong> PMID:19841070
- Wls (wntless WNT ligand secretion mediator): Wls<em1Jgg>/Wls<em1Jgg> PMID:34587386; Wls<em2Jgg>/Wls<em2Jgg> PMID:34587386
- Wwtr1 (WW domain containing transcription regulator 1): Wwtr1<tm1Benj>/Wwtr1<tm1Benj> PMID:17636028; Wwtr1<tm1Hku>/Wwtr1<tm1Hku> PMID:18172001
- Xpl (X-linked polydactyly): Xpl/Y PMID:7391545
- Xylt2 (xylosyltransferase II): Xylt2<tm1Meh>/Xylt2<tm1Meh> PMID:17517600
- Zbtb14 (zinc finger and BTB domain containing 14): Zbtb14<b2b1982Clo>/Zbtb14<b2b1982Clo>
- Zfp366 (zinc finger protein 366): Zfp366<b2b2834Clo>/Zfp366<b2b2834Clo>
- Zng1 (Zn regulated GTPase metalloprotein activator 1): Zng1<em1Skan>/Zng1<em1Skan> PMID:31862704; Zng1<em2Skan>/Zng1<em2Skan> PMID:31862704

Identifier: MP:0000519
Synonyms: hydropic kidney; renal pelvic dilation
Parent terms: is a abnormal kidney pelvis morphology
